# ATP1A4

Organism: Homo sapiens
Source: Harmonizome dataset Pathway Commons Protein-Protein Interactions
Set type: interacting protein
Association: protein-protein associations from low-throughput or high-throughput protein-protein interaction data
Measurement: association by data aggregation

ATPase, Na+/K+ transporting, alpha 4 polypeptide. The protein encoded by this gene belongs to the family of P-type cation transport ATPases, and to the subfamily of Na+/K+ -ATPases. Na+/K+ -ATPase is an integral membrane protein responsible for establishing and maintaining the electrochemical gradients of Na and K ions across the plasma membrane. These gradients are essential for osmoregulation, for sodium-coupled transport of a variety of organic and inorganic molecules, and for electrical excitability of nerve and muscle. This enzyme is composed of two subunits, a large catalytic subunit (alpha) and a smaller glycoprotein subunit (beta). The catalytic subunit of Na+/K+ -ATPase is encoded by multiple genes. This gene encodes an alpha 4 subunit. Alternatively spliced transcript variants encoding different isoforms have been identified. [provided by RefSeq, Jul 2008] (NCBI Entrez Gene Database, 480)

Genes (357):
AARS1, ABCD1, ACLY, ACOT8, ACTG1, ACTG2, ACTN1, ACTN2, ACTN3, ACTN4, ADK, AFG3L2, AGPAT5, AHCY, AIMP1, ALAD, ALDH18A1, ALDH1L2, ALDH2, AP1B1, AP2B1, AP3B1, APEH, ARHGAP4, ARHGEF2,
ARHGEF7, ATAD1, ATAD3A, ATAD3C, ATG7, ATL3, ATP1A1, ATP1A2, ATP1A3, ATP2A1, ATP2A2, ATP2A3, ATP2B1, ATP2B2, ATP2B3, ATP2B4, ATP4A, ATP5F1B, ATP6V1A, ATP6V1B2, ATP6V1H, ATXN10, BABAM2, BAG6, BUB3,
BZW2, CAMK2D, CAND1, CANX, CAP1, CAPN2, CAPZA1, CARD9, CARS1, CAT, CCT2, CCT3, CCT5, CCT6A, CCT7, CCT8, CDC37, CHI3L1, CKAP4, CLGN, CLTC, CNOT10, CNOT11, CNOT3, COLGALT1,
COPA, COPB1, COPB2, COPE, COPG1, COPG2, COPS5, CORO7, CPSF6, CPT1A, CSDE1, CSE1L, CSTF3, CTPS1, CTPS2, CUL3, CUL4A, CUL4B, CYFIP1, CYFIP2, CYRIA, CYRIB, DARS1, DCTN2, DDB1,
DDOST, DHCR24, DHCR7, DHX15, DHX9, DLST, DNAJA1, DNAJA2, DNAJC9, DNM1, DNM1L, DNM2, DNM3, DOCK8, DPYSL2, DYNC1I2, DYNC1LI2, EEF1D, EEF1G, EEF2, EFTUD2, EIF3B, EIF3D, EIF3F, EIF3H,
EIF4A1, EIF4A2, EIF4G1, EIF4G3, ELMO2, ERGIC3, ERLIN1, ERLIN2, ESYT1, ESYT2, EXOC5, FAF2, FAR1, FASN, FDFT1, FKBP8, GALK1, GARS1, GART, GFPT1, GFPT2, GMPS, GNA12, GNA13, GNAI2,
GNAI3, GNAL, GNAO1, GNAS, GNAT3, GRK2, GRK3, HADHA, HADHB, HARS1, HAT1, HEATR3, HNRNPD, HNRNPH1, HNRNPM, HNRNPR, HSP90AA1, HSP90AA2P, HSP90AA4P, HSP90AB1, HSP90AB2P, HSP90AB4P, HSP90B1, HSPA9, HSPD1,
IARS1, IDH1, IDH2, IKBIP, IKBKB, IKBKG, ILKAP, IMMT, IMPDH2, IPO5, IPO7, IPO8, IPO9, ITGB2, KARS1, KCTD12, KHSRP, KIF5A, KIF5B, KIF5C, KLC1, KPNB1, KTN1, LANCL1, LARS1,
LCP1, LMAN2, LPCAT1, LPCAT2, LRPPRC, LRRC8C, M6PR, MAPK1, MARS1, MCM2, MCM4, MCM6, MOGS, MSH2, MTA2, MYH9, MYO1E, MYO1F, NCAPG, NCKAP1L, NCSTN, NDUFS1, NEK9, NIBAN1, NOMO1,
NONO, NRDC, NSF, NUCLEOLIN, OGDH, OGDHL, OLA1, OPLAH, OTULINL, PABPC1, PABPC3, PABPC4, PAICS, PCBP1, PCBP2, PDCD6IP, PDHA1, PDHB, PDIA6, PFKL, PFKP, PHGDH, PLAA, PLIN3, PLOD1,
PLS1, PLS3, POLD1, PPA2, PPP1CA, PPP1CB, PPP1CC, PPP2CB, PPP2R2A, PPT1, PRKACA, PRKACB, PRKAG1, PRKCD, PRKDC, PRMT1, PRMT5, PRR4, PSMC3, PSMC4, PSMC5, PSMC6, PSMD1, PSMD11, PSMD12,
PSMD13, PSMD14, PSMD2, PSMD3, PSMD6, PSMD7, PTK2B, PTP4A3, QARS, RARS1, RBBP4, RNH1, RNPEP, RPLP0, RPS6KA1, RPS6KA2, RPS6KA3, RRM1, SART3, SCAMP3, SCCPDH, SCFD2, SCYL1, SDHA, SEC23B,
SEC63, SERPINB8, SERPINH1, SF3A1, SFXN3, SH3BP1, SLC1A5, SLC25A12, SLC25A13, SLC25A24, SLC3A2, SLC7A5, SMARCB1, SQOR, SRPRA, STAT3, STXBP2, SUN2, SURF4, SYNCRIP, TARS1, TECR, TIMM50, TMPO, TNPO1,
TNPO2, TPP1, TRAP1, TRIM28, TRIP13, TUBAL3, TUBB1, TUBB3, TUBB4A, TUBB8, TUFM, UBA1, UBA7, UBC, UBE3C, UQCRC2, USP15, VARS1, VCP, VDAC2, VPS35, WASHC5, WDR77, XPO1, XPO4,
XPO7, XPOT, XRCC4, XRCC5, XRCC6, ZMPSTE24, ZWILCH

Link: http://www.ncbi.nlm.nih.gov/gene/480
